Disease: combined or isolated pituitary growth hormone deficiency 7
Species: Xenopus tropicalis
Database: Alliance of Genome Resources disease annotations
Description: A combined pituitary hormone deficiency that has material basis in compound heterozygous mutation in the RNPC3 gene on chromosome 1p21.
Identifier: DOID:0061016
Synonyms: CPHD7; IGHD5; isolated growth hormone deficiency, type 5; isolated growth hormone deficiency type V; RNPC3-related disorder
Parent terms: is a autosomal recessive disease; is a isolated growth hormone deficiency; is a combined pituitary hormone deficiency
Evidence codes: IEA electronic annotation

Associated genes (1):
- rnpc3 (RNA binding region (RNP1, RRM) containing 3): implicated via orthology, IEA based on RNPC3 (Hsa)
